Hepatic Lipase Deficiency
Rattus norvegicus, Rat Genome Database disease ontology annotations

Identifier: DOID:9007137
Synonyms: HL deficiency; hyperlipidemia due to hepatic triacylglycerol lipase deficiency; hyperlipidemia due to hepatic triglyceride lipase deficiency; hyperlipidemia due to HL deficiency; hyperlipidemia due to HTGL deficiency; LIPC deficiency
Parent terms: is a familial hyperlipidemia
Evidence codes: ISO sequence orthology

Genes annotated directly (1):
- Lipc (lipase C, hepatic type): ISO from OMIM; ISO from ClinVar PMID:12777476
